Organism: Mus musculus
Source: Mouse Genome Informatics, Mammalian Phenotype annotations of single-gene genotypes

Genes whose perturbation gives this phenotype (38):
- Inpp5d (inositol polyphosphate-5-phosphatase D): Inpp5d<tm1Rkh>/Inpp5d<tm1Rkh> PMID:21640975
- Pglyrp4 (peptidoglycan recognition protein 4): Pglyrp4<tm1Rdz>/Pglyrp4<tm1Rdz> PMID:20709292
- Nherf1 (NHERF family PDZ scaffold protein 1): Nherf1<tm1Geo>/Nherf1<tm1Geo> PMID:15591354
- Il25 (interleukin 25): Il25<tm1Dart>/Il25<tm1Dart> PMID:16606667
- Il5 (interleukin 5): Il5<tm1Anjm>/Il5<tm1Anjm> PMID:12150887
- Il9 (interleukin 9): Il9<tm1Anjm>/Il9<tm1Anjm> PMID:11070175
- Myc (Myc proto-oncogene, bHLH transcription factor): Myc<tm1.1Itl>/Myc<tm1.1Itl> PMID:22826434
- Tcra (T cell receptor alpha chain): Tcra<tm1Mom>/Tcra<tm1Mom> PMID:8104709
- Cbfa2t2 (CBFA2/RUNX1 translocation partner 2): Cbfa2t2<tm1Swh>/Cbfa2t2<tm1Swh> PMID:16227606
- Thra (thyroid hormone receptor alpha): Thra<tm3Jas>/Thra<tm3Jas> PMID:11416151; Thra<tm2Jas>/Thra<tm2Jas> PMID:11416151; Thra<tm1Jas>/Thra<tm1Jas> PMID:11416151
- Tlr4 (toll-like receptor 4): Tlr4<tm1.1Djh>/Tlr4<tm1.1Djh> PMID:22796522
- Lama5 (laminin, alpha 5): Lama5<tm1Jhm>/Lama5<tm1Jhm> PMID:12921739
- Map1lc3b (microtubule-associated protein 1 light chain 3 beta): Map1lc3b<tm1Mrab>/Map1lc3b<tm1Mrab> PMID:24185898
- Muc2 (mucin 2): Muc2<tm1Avel>/Muc2<tm1Avel> PMID:11872843; Muc2<wnn>/Muc2<wnn> PMID:18318598; Muc2<wnn>/Muc2<+> PMID:18318598; 1 more
- Sec23b (SEC23 homolog B, COPII coat complex component): Sec23b<Gt(AD0407)Wtsi>/Sec23b<Gt(AD0407)Wtsi> PMID:22745161
- Tcf7l2 (transcription factor 7 like 2, T cell specific, HMG box): Tcf7l2<tm2.2Mrc>/Tcf7l2<tm2.2Mrc> PMID:21383188
- Map3k14 (mitogen-activated protein kinase kinase kinase 14): Map3k14<aly>/Map3k14<aly> PMID:16640660
- Elf3 (E74-like factor 3): Elf3<tm1Pjh>/Elf3<tm1Pjh> PMID:11984530
- Il13 (interleukin 13): Il4/Il13<tm3Anjm>/Il4/Il13<tm3Anjm> PMID:12150887; Il13<tm1Anjm>/Il13<tm1Anjm> PMID:11070175
- Foxl1 (forkhead box L1): Foxl1<tm1Khk>/Foxl1<tm1Khk> PMID:9203584
- Muc5ac (mucin 5, subtypes A and C, tracheobronchial/gastric): Muc5ac<tm1.1Evns>/Muc5ac<tm1.1Evns> PMID:21502330
- Cftr (CF transmembrane conductance regulator): Cftr<tm1Bay>/Cftr<tm1Bay> PMID:7505691; Cftr<tm2Hgu>/Cftr<tm2Hgu> PMID:11823443; Cftr<tm1Unc>/Cftr<tm1Unc> PMID:7527588; 4 more
- Apc (APC, WNT signaling pathway regulator): Apc<Min>/Apc<+> PMID:17332369
- Yipf6 (Yip1 domain family, member 6): Yipf6<M1Btlr>/Y PMID:22802641; Yipf6<M1Btlr>/Yipf6<M1Btlr> PMID:22802641
- Pcsk1 (proprotein convertase subtilisin/kexin type 1): Pcsk1<em2Irli>/Pcsk1<em2Irli> PMID:35245347
- Agr2 (anterior gradient 2): Agr2<tm1.2Lpkn>/Agr2<tm1.2Lpkn> PMID:20025862
- Ctnnb1 (catenin beta 1): Ctnnb1<tm1(Nfkbia)Rsu>/Ctnnb1<+> PMID:11585809
- Mmp9 (matrix metallopeptidase 9): Mmp9<tm1Tvu>/Mmp9<tm1Tvu> PMID:17484881
- Spdef (SAM pointed domain containing ets transcription factor): Spdef<tm1.2Cle>/Spdef<tm1.2Cle> PMID:19549527
- Pglyrp1 (peptidoglycan recognition protein 1): Pglyrp1<tm1Rdz>/Pglyrp1<tm1Rdz> PMID:20709292
- Pglyrp2 (peptidoglycan recognition protein 2): Pglyrp2<tm1Rdz>/Pglyrp2<tm1Rdz> PMID:20709292
- Ncf1 (neutrophil cytosolic factor 1): Ncf1<tm1Shl>/Ncf1<tm1Shl> PMID:24185898
- Sav1 (salvador family WW domain containing 1): Sav1<tm1Dlim>/Sav1<tm1Dlim> PMID:18369314
- Il4 (interleukin 4): Il4/Il13<tm3Anjm>/Il4/Il13<tm3Anjm> PMID:12150887
- Il17re (interleukin 17 receptor E): Il17re<tm1Lex>/Il17re<tm1Lex> PMID:21993848
- Pglyrp3 (peptidoglycan recognition protein 3): Pglyrp3<tm1Rdz>/Pglyrp3<tm1Rdz> PMID:20709292
- Ltbp4 (latent transforming growth factor beta binding protein 4): Ltbp4<Gt(U3Cre)1Vmel>/Ltbp4<Gt(U3Cre)1Vmel> PMID:12208849
- Lpo (lactoperoxidase): Lpo<em1Zlu>/Lpo<em1Zlu> PMID:34127712

Further genes annotated to more specific terms (24):
- Adamts18 (ADAM metallopeptidase with thrombospondin type 1 motif 18)
- Arhgap17 (Rho GTPase activating protein 17)
- Bdnf (brain derived neurotrophic factor)
- Btbd8 (BTB domain containing 8)
- Cldn15 (claudin 15)
- Cyrib (CYFIP related Rac1 interactor B)
- E2f4 (E2F transcription factor 4)
- Ednrb (endothelin receptor type B)
- Fam3d (FAM3 metabolism regulating signaling molecule D)
- Gimap5 (GTPase, IMAP family member 5)
- Gpa33 (glycoprotein A33 transmembrane)
- Igf2bp1 (insulin-like growth factor 2 mRNA binding protein 1)
- Il2 (interleukin 2)
- Klf4 (Kruppel-like transcription factor 4 (gut))
- Lep (leptin)
- Misp (mitotic spindle positioning)
- Ndst4 (N-deacetylase/N-sulfotransferase (heparin glucosaminyl) 4)
- Nfil3 (nuclear factor, interleukin 3, regulated)
- Nup35 (nucleoporin 35)
- Slc12a2 (solute carrier family 12, member 2)
- Slc9a8 (solute carrier family 9 (sodium/hydrogen exchanger), member 8)
- Tvp23b (trans-golgi network vesicle protein 23B)
- Usp22 (ubiquitin specific peptidase 22)
- Zranb1 (zinc finger, RAN-binding domain containing 1)

Phenotype: abnormal intestine goblet cell morphology
any structural anomaly of the glandular simple columnar epithelial cell found in the mucosal lining of the small and large intestine, whose primary function is to secrete gel-forming mucins, the major components of mucus; the goblet cell is a highly polarized unicellular exocrine gland with the nucleus and other organelles concentrated at the base of the cell; the remainder of the cell's cytoplasm is occupied by membrane-bound secretory granules containing mucin; the goblet shape is due to the mucus laden granules in the apical part expanding, causing that part of the cell to balloon; the apical plasma membrane projects microvilli to give an increased surface area for secretion
Identifier: MP:0003449
Parent terms: is a abnormal cell morphology; is a abnormal intestinal mucosa morphology
Child terms with annotated genes: abnormal small intestine goblet cell morphology (7); abnormal large intestine goblet cell morphology (24); abnormal intestine goblet cell number (9)
